P2RX7 (Homo sapiens): relations recorded in curated interaction databases

P2RX7 interacts with ABL1 (IntAct) [PMID 17474147]; ACTB (HPRD) [PMID 11707406]; CASK (IntAct/BioGRID) [PMID 21988832]; CYSRT1 (IntAct/BioGRID) [PMID 32296183]; EFEMP2 (IntAct/BioGRID) [PMID 32296183]; EFNB3 (IntAct/BioGRID) [PMID 21988832]; EMP3 (HPRD) [PMID 12107182]; EPHA1 (IntAct) [PMID 31413325]; GRB2 (IntAct) [PMID 17474147]; HSF2BP (IntAct/BioGRID) [PMID 32296183]; IPO8 (HPRD) [PMID 17036048]; KRT31 (IntAct/BioGRID) [PMID 25416956, 32296183]; KRT34 (IntAct/BioGRID) [PMID 32296183]; KRTAP10-8 (IntAct/BioGRID) [PMID 25416956]; NBPF19 (BioGRID) [PMID 32296183]; NCK1 (IntAct) [PMID 17474147]; NOTCH2NLA (BioGRID) [PMID 32296183]; NOTCH2NLC (IntAct) [PMID 32296183]; OBSL1 (BioGRID) [PMID 31343991]; PLEKHF2 (IntAct/BioGRID) [PMID 32296183]; PXN (BioGRID) [PMID 33243234]; SVIL (HPRD) [PMID 11707406]; TM9SF1 (IntAct/BioGRID) [PMID 21988832]; TRIM27 (IntAct/BioGRID) [PMID 32296183]; ZNF655 (IntAct/BioGRID) [PMID 32296183].
P2RX7 is in a complex with ACTB (CORUM) [PMID 11707406]; ACTN4 (CORUM) [PMID 11707406]; HSP90AB1 (CORUM) [PMID 11707406]; HSPA1A (CORUM) [PMID 11707406]; HSPA8 (CORUM) [PMID 11707406]; ITGB2 (CORUM) [PMID 11707406]; LAMA3 (CORUM) [PMID 11707406]; MPP3 (CORUM) [PMID 11707406]; PI4KA (CORUM) [PMID 11707406]; PTPRB (CORUM) [PMID 11707406]; SVIL (CORUM) [PMID 11707406].